Organism: Drosophila melanogaster
Source: FlyBase phenotype annotations (phenotypic class, or the anatomical structure affected)

Genes whose perturbation gives this phenotype (7):
- betaTub85D (beta-Tubulin at 85D): βTub85D<D> PMID:6773669
- fir (fireworks): fir<unspecified>
- mei-S332 (meiotic from via Salaria 332): mei-S332<7> (female) PMID:9869638; mei-S332<9> (female) PMID:9869638; mei-S332<6> (female) PMID:9869638; 5 more
- ms(1)516 (male sterile (1) 516): ms(1)516<1> (male) PMID:413701; ms(1)516<1> PMID:407115; ms(1)516<1> (male) PMID:407115
- ms(1)RD7 (male sterile (1) RD7): ms(1)RD7<1> (male) PMID:413701
- ncd (non-claret disjunctional): ncd<1> PMID:9701548
- polo (polo): polo<1> (female) PMID:10954431

Phenotype: meiosis II
